Structure: tubular muscle cell
Species: Drosophila melanogaster
Database: Alliance of Genome Resources curated wild-type expression
Description: Any muscle cell (FBbt:00005074) that is part of some tubular muscle (FBbt:00059029).
Identifier: FBbt:00005086
Parent terms: is a somatic muscle cell; part of tubular muscle

Genes expressed here (6):
- wupA (wings up A): (adult stage, RNA in situ) PMID:1899228; (larval stage, RNA in situ) PMID:1899228
- Mlc1 (Myosin alkali light chain 1): (adult stage, nuclease protection assay) PMID:3106119; (adult stage, western) PMID:3106119
- Act79B (Actin 79B): (pupal stage, in situ reporter) PMID:2499492; (pharate adult stage P15(i), in situ reporter) PMID:2499492; 15 more
- bt (bent): (adult stage, immunohistochemistry) PMID:1560453
- SERCA (Sarco/endoplasmic reticulum Ca(2+)-ATPase): (adult stage, RNA in situ) PMID:7575407
- Atpalpha (Na pump alpha subunit): (adult stage, immunohistochemistry) PMID:2540956
